GO term: profilin binding
Species: Xenopus tropicalis
Database: Gene Ontology annotations
Description: Binding to profilin, an actin-binding protein that forms a complex with G-actin and prevents it from polymerizing to form F-actin.
Identifier: GO:0005522
Parent terms: is a protein binding
Aspect: molecular function
Evidence codes: IBA biological aspect of ancestor

Genes annotated directly (3):
- vasp (vasodilator stimulated phosphoprotein): enables, IBA
- evl (Enah/Vasp-like): enables, IBA
- enah (ENAH, actin regulator): enables, IBA
